# Atypical Ductal Breast Hyperplasia

Organism: Homo sapiens
Source: Enrichr library DisGeNET
Set type: genes associated with a disease
Resource: https://www.disgenet.org

Genes (49):
- BRCA2 (BRCA2 DNA repair associated)
- AKT1 (AKT serine/threonine kinase 1)
- IRF5 (interferon regulatory factor 5)
- EPHA3 (EPH receptor A3)
- LDLR (low density lipoprotein receptor)
- APOB (apolipoprotein B)
- INTS2 (integrator complex subunit 2)
- GRM1 (glutamate metabotropic receptor 1)
- RASSF1 (Ras association domain family member 1)
- APOE (apolipoprotein E)
- MIR183 (microRNA 183)
- ADH1A (alcohol dehydrogenase 1A (class I), alpha polypeptide)
- CXCL12 (C-X-C motif chemokine ligand 12)
- LDHB (lactate dehydrogenase B)
- HIF1A (hypoxia inducible factor 1 subunit alpha)
- BRCA1 (BRCA1 DNA repair associated)
- PGR (progesterone receptor)
- KL (klotho)
- ESR1 (estrogen receptor 1)
- TP53 (tumor protein p53)
- CASR (calcium sensing receptor)
- NPC1L1 (NPC1 like intracellular cholesterol transporter 1)
- HOXA1 (homeobox A1)
- CA9 (carbonic anhydrase 9)
- LPA (lipoprotein(a))
- AP2S1 (adaptor related protein complex 2 subunit sigma 1)
- STAP1 (signal transducing adaptor family member 1)
- STAT5A (signal transducer and activator of transcription 5A)
- CDKN2A (cyclin dependent kinase inhibitor 2A)
- GNA11 (G protein subunit alpha 11)
- ERBB2 (erb-b2 receptor tyrosine kinase 2)
- KRT15 (keratin 15)
- IRF1 (interferon regulatory factor 1)
- PIK3CA (phosphatidylinositol-4,5-bisphosphate 3-kinase catalytic subunit alpha)
- TMEFF2 (transmembrane protein with EGF like and two follistatin like domains 2)
- TUBA1B (tubulin alpha 1b)
- SLC2A1 (solute carrier family 2 member 1)
- BEST1 (bestrophin 1)
- PYGM (glycogen phosphorylase, muscle associated)
- AVP (arginine vasopressin)
- WNT5A (Wnt family member 5A)
- NPS (neuropeptide S)
- CXCR4 (C-X-C motif chemokine receptor 4)
- DMD (dystrophin)
- CCND1 (cyclin D1)
- CCN5 (cellular communication network factor 5)
- PTH (parathyroid hormone)
- FGF3 (fibroblast growth factor 3)
- PCSK9 (proprotein convertase subtilisin/kexin type 9)
